Organism: Macaca mulatta
Source: Gene Ontology annotations
Aspect: biological process
Evidence codes: IEA electronic annotation

Genes annotated directly (1):
- HAVCR2 (hepatitis A virus cellular receptor 2): involved in, IEA

GO term: negative regulation of interleukin-3 production
Any process that stops, prevents, or reduces the frequency, rate, or extent of interleukin-3 production.
Identifier: GO:0032712
Synonyms: down regulation of interleukin-3 production; down-regulation of interleukin-3 production; downregulation of interleukin-3 production; negative regulation of IL-3 production
Parent terms: is a negative regulation of cytokine production; is a regulation of interleukin-3 production
Regulates: negatively regulates interleukin-3 production
